Transcription factor: Bach1 (BTB and CNC homology 1, basic leucine zipper transcription factor 1)
Species: Mus musculus
Database: UniBind robust binding sites
Method: ChIP-seq peaks with a well-placed motif match, within 1000 bases of a transcription start site; from most of the collection's experiments

Genes with a site, most supported first (273):
Atp6v1h Ptp4a1 Aox1 Gm37931 Abcb6 Tuba4a Psmd1 1700067G17Rik Gm28199 Tpr Odr4 ENSMUSG00000079138 ENSMUSG00000088246 Gm7299 Ndufs2 Spta1 Kmo Cox20 ENSMUSG00000086350 Capn8 Gm37800 Fbxo30 Txlnb Gm20655 Nt5dc1
Psap Ddx21 Gm47257 ENSMUSG00000048185 ENSMUSG00000052426 Zwint Dnmt3l Tdg Txnrd1 Gm38560 Bltp3b Gm18391 ENSMUSG00000089146 Gm48851 Gm47480 Tbk1 Shmt2 Ptges3 Cd63 Ewsr1 Rhbdd3 Gm12092 ENSMUSG00000085772 Ttc1 Sqstm1
Slc36a1os G3bp1 ENSMUSG00000083657 Flcn ENSMUSG00000087249 Ubb ENSMUSG00000087120 Gm12304 Gm12319 Blmh Adap2os ENSMUSG00000083161 Slfnlnc ENSMUSG00000082706 Psmd12 Nploc4 Mafg Tex19.2 Tex19.1 E2f6 Pnpla8 Gm47096 Psma3 Gm48771 Klc1
Ighv1-47 H3c6 BC005537 Serpinb9 Gm28557 Gm31219 3830408C21Rik Hspb3 Oxsm Gm47794 Ngly1 Anxa7 Gm26660 ENSMUSG00000089469 Gm16301 Nuggc Lcp1 ENSMUSG00000114980 Gm49088 Gm22488 ENSMUSG00000098308 Asap1 Them6 Slc39a4 Pced1b
Gm49437 ENSMUSG00000116506 Atf1 Tmt1a Gpr84 Tnp2 ENSMUSG00000093897 Ppm1f A930003A15Rik ENSMUSG00000099233 Gm49598 Abcf3 Gm15760 Gm9968 Gm49771 Ftdc1 Sod1 Tedc2 Pkd1 Snrpc Fkbp5 Brd2 Gm50336 Gm16181 Flot1
Mdc1 Hsp90ab1 ENSMUSG00000094158 ENSMUSG00000117359 Mir6360 Cep120 Bvht Txnl1 Nars1 4930445N18Rik Zfp407 Clcf1 ENSMUSG00000117873 Gm54420 Slc25a45 Dpf2 Gm42067 Rasgrp2 Slc3a2 Zp1 C730002L08Rik Zfand5 Fam107b Il15ra ENSMUSG00000089576
Tubb4b Med22 Rpl7a Gm23969 Arhgap15os Tank Or4a69 Or4c126 Slc39a13 Fmn1 ENSMUSG00000085448 Sord Morrbid Pcna ENSMUSG00000087377 Epb41l1 Rab5if Snhg17 Mmp9 Zmynd8 Ube2v1 Rtel1 Slc7a14 Pgrmc2 Slc7a11
Cd1d1 Gm43774 Gclm Sec24d Gm43010 Gm43724 ENSMUSG00000055216 Ufl1 Mdn1 ENSMUSG00000081592 Tzmp1 Topors Trmo ENSMUSG00000084404 Txn1 Ecpas ENSMUSG00000073843 Tmem268 Gm12730 Prdx1 ENSMUSG00000094405 ENSMUSG00000087307 1700021L23Rik Stk40 Gm12939
ENSMUSG00000087575 Maco1 ENSMUSG00000084807 Rpl22 Kcnab2 ENSMUSG00000097871 Cdk14 Chpf2 Rheb Il6 Gm43020 Gm42571 Pf4 Cxcl10 Bicdl1 Gm3786 4932422M17Rik Gm43661 Zfand2a ENSMUSG00000106899 Tmem209 Ssmem1 Lncpint 2210408F21Rik Tbxas1
ENSMUSG00000108574 Zfand4 Gapdh Gm43914 Gabarapl1 ENSMUSG00000097675 Etfrf1 Leng8 D030047H15Rik Zfp444 Zfp418 Gm26920 Zfp566 Hcst Gm12758 ENSMUSG00000086526 ENSMUSG00000076036 Gm44861 Myo7a Aldoa Gm57854 ENSMUSG00000073778 Gsr Gm16192 Trappc11
Ankle1 ENSMUSG00000093276 Gm18001 ENSMUSG00000110661 Mlkl Zfp1 Tomm20 Keap1 Gm25630 Or8c9 Or8b3b Or8g25-ps1 Tbcel Gsta4 ENSMUSG00000100563 Lrrfip2 Gm47043 Rpl14 Plac1 Btk Zmat1 Rbbp7 Ctps2
